Organism: Mus musculus
Source: Alliance of Genome Resources curated wild-type expression
Aspect: anatomical structure

Genes expressed here (48):
- Vegfa (vascular endothelial growth factor A): (TS23, RNA in situ) PMID:10704390
- Fzd2 (frizzled class receptor 2): (TS24, RNA in situ) PMID:11303904; (TS26, RNA in situ) PMID:11303904
- Cnmd (chondromodulin): (TS28, northern) PMID:10213081
- Ptbp1 (polypyrimidine tract binding protein 1): (TS24, knock-in reporter) PMID:21423341
- Dlk2 (delta like non-canonical Notch ligand 2): (TS24, immunohistochemistry) PMID:30888503
- Col6a3 (collagen, type VI, alpha 3): (TS23, RNA in situ) PMID:8806434
- Col2a1 (collagen, type II, alpha 1): (TS23, RNA in situ) PMID:17579353; (TS27, RNA in situ) PMID:33707608; 6 more
- Ddit3 (DNA-damage inducible transcript 3): (TS26, RT-PCR) PMID:21538020
- Ihh (Indian hedgehog): (TS27, RNA in situ) PMID:33707608; (TS23, RNA in situ) PMID:10981962
- Tfdp1 (transcription factor Dp 1): (TS26, RNA in situ) PMID:9376316
- Htra1 (HtrA serine peptidase 1): (TS23, immunohistochemistry) PMID:14973287
- Ucma: (TS28, knock-in reporter) PMID:22155508
- Ptp4a1 (protein tyrosine phosphatase 4a1): (TS26, RNA in situ) PMID:10194868
- Lpar2 (lysophosphatidic acid receptor 2): (TS28, northern) PMID:20458606
- Hspg2 (perlecan (heparan sulfate proteoglycan 2)): (TS25, RNA in situ) PMID:9337134; (TS23, immunohistochemistry) PMID:10352025
- Hoxc8 (homeobox C8): (TS26, RNA in situ) PMID:9707582; (TS23, RNA in situ) PMID:10194868; 1 more
- S1pr1 (sphingosine-1-phosphate receptor 1): (TS28, northern) PMID:20458606
- Mlxipl (MLX interacting protein-like): (TS24, RNA in situ) PMID:11230181
- Creb3l1 (cAMP responsive element binding protein 3-like 1): (TS24, RNA in situ) PMID:11685542
- Lpar1 (lysophosphatidic acid receptor 1): (TS28, northern) PMID:20458606
- Col10a1 (collagen, type X, alpha 1): (TS27, immunohistochemistry) PMID:33707608; (TS23, RNA in situ) PMID:17579353; 2 more
- Adamtsl5 (ADAMTS-like 5): (TS25, immunohistochemistry) PMID:23010571
- Myc (Myc proto-oncogene, bHLH transcription factor): (TS24, RNA in situ) PMID:2911736
- Zfp24 (zinc finger protein 24): (TS27, RT-PCR) PMID:10542327
- Prkaca (protein kinase, cAMP dependent, catalytic, alpha): (TS26, RNA in situ) PMID:8794865
- Abcg2 (ATP binding cassette subfamily G member 2 (Junior blood group)): (TS24, immunohistochemistry) PMID:14697368
- Hivep1 (human immunodeficiency virus type I enhancer binding protein 1): (TS27, northern) PMID:10825206
- S1pr2 (sphingosine-1-phosphate receptor 2): (TS28, northern) PMID:20458606
- Smo (smoothened, frizzled class receptor): (TS28, northern) PMID:10208865
- Csgalnact1 (chondroitin sulfate N-acetylgalactosaminyltransferase 1): (TS27, RT-PCR) PMID:21148564
- S1pr3 (sphingosine-1-phosphate receptor 3): (TS28, northern) PMID:20458606
- Ndrg2 (N-myc downstream regulated gene 2): (TS23, immunohistochemistry) PMID:16520977
- Fbn1 (fibrillin 1): (TS24, RNA in situ) PMID:7744963
- Baalc (brain and acute leukemia, cytoplasmic): (TS26, immunohistochemistry) PMID:15749074
- Smad9 (SMAD family member 9): (TS24, knock-in reporter) PMID:16765933
- Edil3 (EGF-like repeats and discoidin I-like domains 3): (TS27, knock-in reporter) PMID:27505251; (TS25, knock-in reporter) PMID:27505251
- Cd2ap (CD2-associated protein): (TS25, immunohistochemistry) PMID:18177421; (TS28, immunohistochemistry) PMID:18177421; 1 more
- Sox8 (SRY (sex determining region Y)-box 8): (TS24, knock-in reporter) PMID:11564878
- Hpn (hepsin): (TS26, immunohistochemistry) PMID:8346233
- Dlk1 (delta like non-canonical Notch ligand 1): (TS24, immunohistochemistry) PMID:30888503
- Smoc2 (SPARC related modular calcium binding 2): (TS28, immunohistochemistry) PMID:18582461
- Dmrt2 (doublesex and mab-3 related transcription factor 2): (TS27, RT-PCR) PMID:33707608
- Hsp90b1 (heat shock protein 90, beta (Grp94), member 1): (TS26, RT-PCR) PMID:21538020
- Reck (reversion-inducing-cysteine-rich protein with kazal motifs): (TS24, RNA in situ) PMID:17298979
- Csgalnact2 (chondroitin sulfate N-acetylgalactosaminyltransferase 2): (TS27, RT-PCR) PMID:21148564
- Prelp (proline arginine-rich end leucine-rich repeat): (TS23, RNA in situ) PMID:11527931
- E2f4 (E2F transcription factor 4): (TS26, RNA in situ) PMID:9376316
- Lpar3 (lysophosphatidic acid receptor 3): (TS28, northern) PMID:20458606

Further genes annotated to more specific terms (16):
Antxr1 Cep164 Comp Elavl1 Gclc Matn4 Mboat2 Pdlim7 Scube2 Skil Sned1 Snorc Timp1 Timp2 Timp3 Ube2e1

Structure: rib cartilage
Identifier: EMAPA:36036
Parent terms: is a cartilage; part of rib
Child terms with annotated genes: costal cartilage (19)
